# SigmaA6730

Organism: Homo sapiens
Source: DSigDB
Evidence: kinase inhibitor profiling, LINCS panel

Targets (2):
- CSNK1E (casein kinase 1 epsilon): 15.0% of control activity at 10uM
- PIK3CB (phosphatidylinositol-4,5-bisphosphate 3-kinase catalytic subunit beta): 6.7% of control activity at 10uM
